# Decreased memory T cell proportion

Organism: Homo sapiens
Source: Human Phenotype Ontology gene annotations

An abnormally reduced proportion of memory T cells compared to the total number of T cells in the blood.

Genes with this phenotype in their diseases (1):
- RNF31 (ring finger protein 31): immunodeficiency 115 with autoinflammation (OMIM:620632, 2/2)

Further genes annotated to more specific terms (8):
- BCL10 (BCL10 immune signaling adaptor)
- IL27RA (interleukin 27 receptor subunit alpha)
- IRF1 (interferon regulatory factor 1)
- ITPR3 (inositol 1,4,5-trisphosphate receptor type 3)
- KDM6A (lysine demethylase 6A)
- KMT2D (lysine methyltransferase 2D)
- PIK3CG (phosphatidylinositol-4,5-bisphosphate 3-kinase catalytic subunit gamma)
- TCF3 (transcription factor 3)

Identifier: HP:0032183
Synonyms: Decreased proportion of CD4+CD29+ cells; Decreased proportion of memory T cells
Parent terms: is a Abnormal memory T cell proportion
Child terms with annotated genes: Decreased memory CD8+ T cell proportion (5); Decreased CD4+ memory T cell proportion (4)
